Gene set: Apoptosis(Homo sapiens)
Species: Homo sapiens
Database: Harmonizome dataset WikiPathways Pathways 2014
Link: http://www.wikipathways.org/instance/WP254_r84652
Set type: pathway

Genes (86):
- CASP4 (caspase 4)
- IRF3 (interferon regulatory factor 3)
- BBC3 (BCL2 binding component 3)
- BCL2L1 (BCL2 like 1)
- TNFRSF1B (TNF receptor superfamily member 1B)
- CYCS (cytochrome c, somatic)
- TNFRSF25 (TNF receptor superfamily member 25)
- NFKBIA (NFKB inhibitor alpha)
- CASP9 (caspase 9)
- CFLAR (CASP8 and FADD like apoptosis regulator)
- TNFSF10 (TNF superfamily member 10)
- CASP7 (caspase 7)
- TP73 (tumor protein p73)
- FAS (Fas cell surface death receptor)
- DFFB (DNA fragmentation factor subunit beta)
- GZMB (granzyme B)
- PMAIP1 (phorbol-12-myristate-13-acetate-induced protein 1)
- MAP2K4 (mitogen-activated protein kinase kinase 4)
- IRF2 (interferon regulatory factor 2)
- BOK (BCL2 family apoptosis regulator BOK)
- XIAP (X-linked inhibitor of apoptosis)
- NFKBIB (NFKB inhibitor beta)
- MIR3190 (microRNA 3190)
- RELA (RELA proto-oncogene, NF-kB subunit)
- CASP3 (caspase 3)
- MYC (MYC proto-oncogene, bHLH transcription factor)
- IGF1 (insulin like growth factor 1)
- DFFA (DNA fragmentation factor subunit alpha)
- CASP10 (caspase 10)
- CASP1 (caspase 1)
- TRADD (TNFRSF1A associated via death domain)
- CASP8 (caspase 8)
- TNF (tumor necrosis factor)
- TRAF2 (TNF receptor associated factor 2)
- FADD (Fas associated via death domain)
- BIRC2 (baculoviral IAP repeat containing 2)
- AKT1 (AKT serine/threonine kinase 1)
- IRF6 (interferon regulatory factor 6)
- CASP6 (caspase 6)
- BNIP3L (BCL2 interacting protein 3 like)
- SCAF11 (SR-related CTD associated factor 11)
- CRADD (CARD and death domain containing adaptor protein)
- TNFRSF10B (TNF receptor superfamily member 10b)
- TP63 (tumor protein p63)
- BIRC5 (baculoviral IAP repeat containing 5)
- NFKB1 (nuclear factor kappa B subunit 1)
- HRK (harakiri, BCL2 interacting protein)
- IRF7 (interferon regulatory factor 7)
- CHUK (component of inhibitor of nuclear factor kappa B kinase complex)
- JUN (Jun proto-oncogene, AP-1 transcription factor subunit)
- NFKBIE (NFKB inhibitor epsilon)
- TNFRSF21 (TNF receptor superfamily member 21)
- DIABLO (diablo IAP-binding mitochondrial protein)
- PRF1 (perforin 1)
- IGF1R (insulin like growth factor 1 receptor)
- BIRC3 (baculoviral IAP repeat containing 3)
- TNFRSF1A (TNF receptor superfamily member 1A)
- IKBKB (inhibitor of nuclear factor kappa B kinase subunit beta)
- MAPK10 (mitogen-activated protein kinase 10)
- BCL2L2 (BCL2 like 2)
- IKBKG (inhibitor of nuclear factor kappa B kinase regulatory subunit gamma)
- BAK1 (BCL2 antagonist/killer 1)
- MIR3191 (microRNA 3191)
- IRF5 (interferon regulatory factor 5)
- BAX (BCL2 associated X, apoptosis regulator)
- IGF2 (insulin like growth factor 2)
- HELLS (helicase, lymphoid specific)
- FASLG (Fas ligand)
- CDKN2A (cyclin dependent kinase inhibitor 2A)
- MDM2 (MDM2 proto-oncogene)
- APAF1 (apoptotic peptidase activating factor 1)
- IRF1 (interferon regulatory factor 1)
- MCL1 (MCL1 apoptosis regulator, BCL2 family member)
- BID (BH3 interacting domain death agonist)
- BCL2L11 (BCL2 like 11)
- TRAF1 (TNF receptor associated factor 1)
- MAP3K1 (mitogen-activated protein kinase kinase kinase 1)
- RIPK1 (receptor interacting serine/threonine kinase 1)
- TP53 (tumor protein p53)
- LTA (lymphotoxin alpha)
- PIK3R1 (phosphoinositide-3-kinase regulatory subunit 1)
- CASP2 (caspase 2)
- TRAF3 (TNF receptor associated factor 3)
- IRF4 (interferon regulatory factor 4)
- BCL2 (BCL2 apoptosis regulator)
- BAD (BCL2 associated agonist of cell death)
